GO term: protein-DNA covalent cross-linking activity
Species: Sus scrofa
Database: Gene Ontology annotations
Description: Catalysis of the cross-link between a protein and a DNA abasic site, forming a thiazolidine linkage between a DNA ring-opened abasic site and the alpha-amino and sulfhydryl substituents of cysteine residue of the protein.
Identifier: GO:0160129
Parent terms: is a lyase activity
Aspect: molecular function
Evidence codes: IBA biological aspect of ancestor; IEA electronic annotation

Genes annotated directly (1):
- HMCES (5-hydroxymethylcytosine binding, ES cell specific): enables, IBA; IEA
